GO term: dense core granule exocytosis
Species: Caenorhabditis elegans
Database: Gene Ontology annotations
Description: The secretion of molecules (e.g. neuropeptides, insulin-related peptides or neuromodulators such as serotonin and dopamine) contained within a membrane-bounced dense core granule by fusion of the granule with the plasma membrane of a cell in response to increased cytosolic calcium levels.
Identifier: GO:1990504
Synonyms: dense core vesicle exocytosis
Parent terms: is a calcium-ion regulated exocytosis; is a dense core granule localization; is a establishment of vesicle localization
Child terms with annotated genes: dense core granule priming (1); neuronal dense core vesicle exocytosis (5)
Aspect: biological process
Evidence codes: IEA electronic annotation; IMP mutant phenotype

Genes annotated directly (5):
- aex-6 (small monomeric GTPase): involved in, IMP PMID:22527519
- pkc-1 (Protein kinase C;Protein kinase C-like 1B): involved in, IMP PMID:17128266
- rbf-1 (Rabphilin-1): involved in, IMP PMID:22527519
- ric-7 (CRAL-TRIO domain-containing protein;DUF1336 domain-containing protein;uncharacterized protein): involved in, IMP PMID:22275875
- unc-31 (Calcium-dependent secretion activator): involved in, IMP PMID:20515653; IEA

Further genes annotated to more specific terms (5):
- rab-10 (Ras-related protein Rab-10)
- uncp-18 (Syntaxin-binding protein 1)
- rab-5 (small monomeric GTPase)
- unc-18 (Acetylcholine regulator unc-18)
- unc-13 (Phorbol ester/diacylglycerol-binding protein unc-13;Protein kinase C)
